# PAM complex, Tim23 associated import motor

Organism: Mus musculus
Source: Gene Ontology annotations
Aspect: cellular component
Evidence codes: IBA biological aspect of ancestor; IDA direct assay; IEA electronic annotation

Protein complex located on the matrix side of the mitochondrial inner membrane and associated with the TIM23 mitochondrial import inner membrane translocase complex (GO:0005744); ATPase motor activity to drive import of proteins into the mitochondrial matrix.

Genes annotated directly (1):
- Pam16 (presequence translocase-asssociated motor 16): part of, IDA PMID:24856930; IBA; IEA

Genes annotated directly: part of, IBA (5):
Dnajc19, Dnajc15, Grpel2, Grpel1, Timm44

Identifier: GO:0001405
Synonyms: mitochondrial import motor; PAM complex; pre-sequence translocase-associated import motor; presequence translocase-associated import motor
Parent terms: is a inner mitochondrial membrane protein complex; part of TIM23 mitochondrial import inner membrane translocase complex; part of mitochondrial matrix
